Transcription factor: PHOX2A (paired like homeobox 2A)
Species: Homo sapiens
Database: DoRothEA, low-confidence levels D and E
Confidence scale: A (highest, curated) to E (lowest, predicted from motifs or co-expression)

Confidence E, positive mode of regulation (375):
VWA8, PHF12, ABHD3, CENPE, BLTP1, RS1, CDK19, CLIP4, COMMD6, ELF2, IL15, CCL17, OTX2, NSD1, GRAMD1B, DZIP1, GPALPP1, SPEF2, TLX2, OR8J3, PARPBP, ADGRE2, ARHGAP32, TYW1B, CSNK1A1,
CNIH1, TKTL2, DCTN2, COL14A1, GADL1, TMC3, STON2, SEC14L1, SARS1, TMPRSS11E, MBD5, TANK, SETDB2, DAZAP2, SGCD, DENND5B, SCO1, PRKACB, NPC1, SLC1A3, EOMES, MYB, ZNG1F, PRKG1, OR4K1,
VCF1, RNLS, ZMYM5, MAP4K4, TXNRD1, TG, HFE, CDH19, MYOG, CDCA7L, DNAAF9, BCLAF3, SCN3A, SBDS, TYW1, KMT2E, OSBPL5, PCLO, PLPP6, ATP11B, SCHIP1, CDK7, SLAMF6, HMGA1, SLAMF7,
FN1, SCMH1, FAM120AOS, TENM4, OR8D2, PITHD1, MALSU1, ADAM20, MAP3K7, RPS6KA6, PYDC1, HDAC7, USP3, PMFBP1, ART3, JHY, DHRS2, SAMD9L, TLR2, UNC5CL, AGR3, ZNF619, TBR1, MTHFD2L, OR13A1,
DSE, SEC31A, RIPOR3, ZFAND5, UGT2A1, OR5D13, DDX6, TRIM36, EVI2A, SLC16A10, NBEAL1, RAPGEF2, CUX2, OR4C3, NRXN1, OR10AG1, PALMD, LRFN5, NME9, SMIM8, SETD2, SAMD9, C1QTNF9, INTU, FAM135A,
DHX32, NCOA2, TGFBR3, CEP135, LPCAT2, CREM, OR13H1, SIPA1L2, ITPRID2, TMPRSS15, SLC12A5, CLPB, TCF12, RPS19BP1, CALB1, TAF7L, CEP70, PPIE, PLXNC1, RAP1B, PCMTD1, GPR151, ZNG1E, DOCK9, TM4SF4,
SGCG, CA1, NCOA6, SLC17A2, ZFR, CEACAM6, BTBD8, INTS3, TAS2R39, IL22, CPLANE1, MMRN1, OR8G1, METTL24, SQOR, DRGX, DLD, ALKBH8, RBBP9, KCTD3, BTLA, DRC3, CCNL1, FCER1A, VPS13A,
TAS2R8, OR52N4, PROX2, CD68, ETF1, AGBL5, AMELY, PAMR1, DCT, PPP4R3A, CSGALNACT1, TAFA2, LRIT3, DBH, FGL1, FBXO9, HOXC4, GCOM1, LCP1, AXDND1, AANAT, SLC46A3, KIAA0319, TPD52, TSTD3P,
MRLN, ABT1, VOPP1, CCDC198, PJVK, OLFML1, TRAPPC11, DNHD1, VANGL2, MTREX, BTNL8, FOXC2, CDS1, ADGRV1, CEP85L, TPH2, SEC24D, TNRC6C, UBR3, MTF2, HOXC6, GFM1, MRS2, AMELX, IMMT,
IGHMBP2, CYP20A1, UVRAG, NR2C1, NEDD4L, CRHBP, KANK1, OR8U1, ATP5F1A, HEATR6, HIF1AN, FRMD6, CABLES1, DMD, CDH23, ARHGAP12, CDK15, PTCD3, AKR7L, CLDN24, HTN3, SUGCT, ANKRD36, EFCAB7, CD320,
CTNND1, BTBD3, TCF4, FRG2B, STARD3NL, CNTN5, DOCK7, DICER1, QPCTL, CILK1, SPATA7, TERB2, EPB41, RECK, TRMT9B, TBC1D5, LIPI, ARIH2OS, GMNC, ZSCAN10, GALNT13, NEK9, DAB1, PJA1, JAM3,
RNF10, RIMS1, RNF19A, TUBA1C, FRG2, NET1, SERPINB9, ZNF532, H4C7, CLLU1, LOXHD1, CHN1, TRMT11, OR4C46, TRMU, ZNF541, ST18, ZNF215, ATXN2L, OR4C13, ATF7IP, SHOX2, CHST11, TNKS, GULP1,
AKAP17A, QSER1, ZNF587, AFG1L, GJC1, MEIG1, LNPEP, EFCAB6, FIP1L1, PACRG, SPCS3, MYH11, OR6C3, CNTRL, PSMG4, RBL2, ZNF181, SH3YL1, SLC71A2, TTC39B, LIPC, VCL, DNAH6, GPR68, RFTN1,
SEPTIN6, EXOSC9, IPO5, ZNF680, CLVS2, ENAH, MITF, MOAP1, OR1C1, DTNA, GPC5, MARCHF9, IRAG1, ALG13, WTAP, ZNF219, HMGCR, RIT2, ZFYVE16, SENP7, ATF3, SNX2, IFNA5, LGALS8, SMG6,
SYTL5, KIF2A, PDE7A, OSTC, AP2B1, RAD51AP2, H4C12, MESP2, HOXC5, SOX17, ITGA4, TMSB15A, PBRM1, CDH6, EVI2B, KCTD4, AMY2B, PPARG, YKT6, CEP192, ZHX3, UCP1, ALB, NIPSNAP3A, ACKR4
